Organism: Homo sapiens
Source: Gene Ontology annotations
Aspect: cellular component
Evidence codes: IBA biological aspect of ancestor; IDA direct assay; IEA electronic annotation; ISS sequence or structural similarity

Genes annotated directly (21):
- ARR3 (arrestin 3): is active in, ISS | located in, IEA
- CFAP410 (cilia and flagella associated protein 410): located in, IDA PMID:27548899; IEA
- GNA11 (G protein subunit alpha 11): located in, ISS (part of retina)
- GNAQ (G protein subunit alpha q): located in, ISS (part of retina)
- GNAT1 (G protein subunit alpha transducin 1): is active in, IBA | located in, IDA PMID:2534964; IEA
- GNAT2 (G protein subunit alpha transducin 2): is active in, IBA | located in, IDA PMID:2534964; ISS; IEA
- GRK1 (G protein-coupled receptor kinase 1): is active in, IDA (part of retinal cone cell) PMID:12601058; ISS | located in, IEA
- GRK7 (G protein-coupled receptor kinase 7): is active in, IDA (part of retinal cone cell) PMID:12601058
- GUCY2D (guanylate cyclase 2D, retinal): located in, IDA PMID:7912093
- MYO7A (myosin VIIA): located in, IDA PMID:8842737
- OCRL (OCRL inositol polyphosphate-5-phosphatase): located in, IDA PMID:22543976; IEA
- OPN1MW (opsin 1, medium wave sensitive): is active in, IBA | located in, ISS
- OPN1SW (opsin 1, short wave sensitive): is active in, IBA | located in, ISS; IEA
- PCDH15 (protocadherin related 15): is active in, IBA | located in, IDA PMID:14570705; IEA
- RHO (rhodopsin): is active in, IDA (part of retinal rod cell) PMID:25664179; IBA | located in, IDA PMID:11767049; IDA PMID:23704327; IEA
- RPGR (retinitis pigmentosa GTPase regulator): is active in, IBA | located in, IDA PMID:12140192
- SAG (S-antigen visual arrestin): is active in, IBA | located in, IDA PMID:3720866; IEA
- SAXO6 (stabilizer of axonemal microtubules 6): located in, IDA PMID:41742423
- SHANK2 (SH3 and multiple ankyrin repeat domains 2): located in, ISS
- TULP1 (TUB like protein 1): located in, ISS
- USH1C (USH1 protein network component harmonin): located in, ISS

Genes annotated directly: located in, IEA (37):
- BBS4 (Bardet-Biedl syndrome 4)
- CACNA1F (calcium voltage-gated channel subunit alpha1 F)
- CCDC66 (coiled-coil domain containing 66)
- CERKL (CERK like autophagy regulator)
- CNGA1 (cyclic nucleotide gated channel subunit alpha 1)
- CRB1 (crumbs cell polarity complex component 1)
- EYS (EGF-like photoreceptor maintenance factor)
- GNB1 (G protein subunit beta 1)
- GUCA1A (guanylate cyclase activator 1A)
- GUCA1B (guanylate cyclase activator 1B)
- HNF1A (HNF1 homeobox A)
- IFT140 (intraflagellar transport 140)
- IFT20 (intraflagellar transport 20)
- IMPG1 (interphotoreceptor matrix proteoglycan 1)
- INHA (inhibin subunit alpha)
- IQCB1 (IQ motif containing B1)
- KIFAP3 (kinesin associated protein 3)
- MAP1A (microtubule associated protein 1A)
- MAP1B (microtubule associated protein 1B)
- MERTK (MER proto-oncogene, tyrosine kinase)
- MYO3B (myosin IIIB)
- MYRIP (myosin VIIA and Rab interacting protein)
- NXNL1 (nucleoredoxin like 1)
- PDE6B (phosphodiesterase 6B)
- PEX6 (peroxisomal biogenesis factor 6)
- PIP4K2A (phosphatidylinositol-5-phosphate 4-kinase type 2 alpha)
- PPEF2 (protein phosphatase with EF-hand domain 2)
- PRCD (photoreceptor disc component)
- PRPH2 (peripherin 2)
- PTGS1 (prostaglandin-endoperoxide synthase 1)
- RAB27A (RAB27A, member RAS oncogene family)
- RCVRN (recoverin)
- RGS9BP (regulator of G protein signaling 9 binding protein)
- ROM1
- SPATA7 (spermatogenesis associated 7)
- VCAN (versican)
- WDR19 (WD repeat domain 19)

Genes annotated directly: is active in, IBA | located in, IEA (4):
CNGB1, CNGB3, PCARE, PDC

Genes annotated directly: is active in, IBA (6):
- OPN1MW3 (opsin 1, medium wave sensitive 3)
- OPN3 (opsin 3)
- GNAT3 (G protein subunit alpha transducin 3)
- OPN1MW2 (opsin 1, medium wave sensitive 2)
- OPN5 (opsin 5)
- OPN1LW (opsin 1, long wave sensitive)

Genes annotated directly: located in, ISS; IEA (15):
LYAR, RP1, PDE6G, STX3, GNGT1, BSG, MAK, ABCA4, PROM1, MAGI2, RP1L1, PDE6D, CIB2, CEP250, RD3

Further genes annotated to more specific terms (21):
- PCDHB13 (protocadherin beta 13)
- SLC24A4 (solute carrier family 24 member 4)
- CNGA3 (cyclic nucleotide gated channel subunit alpha 3)
- PDE6H (phosphodiesterase 6H)
- SPTBN5 (spectrin beta, non-erythrocytic 5)
- GUCA1C (guanylate cyclase activator 1C)
- ATP1A4 (ATPase Na+/K+ transporting subunit alpha 4)
- SLC24A1 (solute carrier family 24 member 1)
- CDHR1 (cadherin related family member 1)
- GUCY2F (guanylate cyclase 2F, retinal)
- RGS9 (regulator of G protein signaling 9)
- GRK4 (G protein-coupled receptor kinase 4)
- OPN4 (opsin 4)
- GNB5 (G protein subunit beta 5)
- DHRS3 (dehydrogenase/reductase 3)
- PHLPP2 (PH domain and leucine rich repeat protein phosphatase 2)
- SLC24A2 (solute carrier family 24 member 2)
- PDE6A (phosphodiesterase 6A)
- ANK3 (ankyrin 3)
- NAPEPLD (N-acyl phosphatidylethanolamine phospholipase D)
- PDE6C (phosphodiesterase 6C)

GO term: photoreceptor outer segment
The outer segment of a vertebrate photoreceptor that contains a stack of membrane discs embedded with photoreceptor proteins.
Identifier: GO:0001750
Parent terms: is a cellular anatomical structure; part of photoreceptor cell cilium
Child terms with annotated genes: photoreceptor outer segment membrane (25); photoreceptor disc membrane (32); cone photoreceptor outer segment (6); rod photoreceptor outer segment (8)
